ARF protein signal transduction
Homo sapiens, Gene Ontology annotations

An intracellular signaling cassette in which a small monomeric GTPase of the ARF subfamily relays a signal.

Identifier: GO:0032011
Parent terms: is a small GTPase-mediated signal transduction
Aspect: biological process
Evidence codes: IDA direct assay

Shown not to apply (1):
- MYO9B (myosin IXB): involved in, IDA PMID:15644318
